positive regulation of androst-4-ene-3,17-dione biosynthetic process
Bos taurus, Gene Ontology annotations

Any process that activates or increases the frequency, rate or extent of androst-4-ene-3,17-dione biosynthetic process.

Identifier: GO:1903456
Synonyms: positive regulation of androst-4-ene-3,17-dione anabolism; positive regulation of androst-4-ene-3,17-dione biosynthesis; positive regulation of androst-4-ene-3,17-dione formation; positive regulation of androst-4-ene-3,17-dione synthesis; positive regulation of androstenedione biosynthetic process; up regulation of androst-4-ene-3,17-dione anabolism
Parent terms: is a positive regulation of steroid biosynthetic process; is a positive regulation of small molecule metabolic process; is a regulation of androst-4-ene-3,17-dione biosynthetic process
Regulates: positively regulates androst-4-ene-3,17-dione biosynthetic process
Aspect: biological process
Evidence codes: IMP mutant phenotype

Genes annotated directly (1):
- CSN1S1 (casein alpha s1): involved in, IMP (occurs in theca cell) PMID:24399684
